Organism: Homo sapiens
Source: Enrichr library ARCHS4 IDG Coexp
Set type: genes whose expression correlates most with the named gene across public RNA-seq samples
Resource: http://amp.pharm.mssm.edu/archs4

Genes (299):
HMOX1, VEGFC, ZNF493, KCNU1, MCM8, FOXD4L5, AC096921.2, UTS2B, RPSAP52, CAPN13, FAM27D1, LY6G6E, DGKB, TMEM127, FRMD6, CYP4F11, HDC, HYKK, CLC, TEX35, ITGA11, GAS6, CALD1, CALU, OXTR,
USB1, SCUBE3, ITGBL1, MRPS18AP1, SCB-64M4.1, FAM167A, DDR2, PDGFC, CLMP, KLF2P4, COL8A1, C10orf53, EXT1, LASP1NB, CLDN20, LRRC77P, LOXL2, FN1, PRKXP1, RP1-130L23.1, SSX7, AMZ2P2, HOOK3, MARCHF4, GALNT5,
ACTG1P22, GABRB2, SSX2B, HEG1, MTND6P5, BMF, FAM241A, KIRREL1, ADAMTS2, PPEF1, KLHL32, RNASE2, TMT1B, MYOF, AC010091.1, CCDC80, RGR, WDPCP, CCBE1, AC079753.4, MUC15, STAG3L3, LPO, RBMS3, GRM2,
BAG6, CAVIN1, SMAGP, CDH11, PEAK3, SMURF2, RBMS2, RP11-476B13.2, ANKLE1, NR2F2, DGKA, CMIP, RP11-548K12.1, HTR1DP1, CKAP4, DOK6, ZNF616, RP11-244K5.6, ZNF471, PTPN14, LGALS1, CDH8, NBPF9, WNT9A, MTND4P26,
RP11-667F9.1, TRHDE, NOS1, RP11-272L13.4, RD3, PHEX, TNFRSF11B, NLRP11, SHISAL2A, BDNF, RP11-47I22.4, RP11-452D2.2, LINC02898, SHANK1, MICAL2, RFLNB, EFHC1, RP11-73E6.2, ADRB3, CCN5, GLRA3, ADAMTS6, FOXI2, SACK1C, FAM120C,
LAYN, TPM4, PHACTR2P1, FGF5, TLCD3A, SEC14L1, MXRA8, AL138479.3, AXL, AC006539.3, BNC2, PABPC1L2A, TREML2, RP11-29O13.1, KDELR3, DLC1, SLC4A5, CLIC4, RAPH1, PARP11, EHD2, FAM27E2, FGF9, RP13-210D15.8, NAV3,
INSRR, SPOCD1, RUNDC3B, PSG5, PIK3R6, GABRE, EXOC3L4, PDCD1LG2, NMRK1, WNT5B, SPATA6, SPATA2P1, PTP4A2, NTRK1, NR2E1, RPS6KL1, CTD-3148I10.9, RP11-797H7.1, AMPD3, RP11-574E24.3, TRAM2, SMCO4, ARL10, IL4, GPX8,
KLHL4, CD180, NGF, HERC4, FAM114A1, TSHZ2, CLPTM1L, CHRM2, TMPRSS13, CAV1, WTIP, PPP1R1C, BEST1, LOX, PARVA, FLT1, MARCHF3, MYLK, SYTL4, KPNA5, RPL23AP66, PKNOX1, PDLIM1P4, PLA2G7, RP4-576H24.2,
ATP10D, RP11-350E12.5, NUP98, ANXA2, RP11-697H10.1, CDH26, PCDHGA8, BMPER, CYSLTR1, CD248, RHEX, FSTL1, ALPK2, GPX6, RP11-1109M24.14, RP11-12A20.7, RPL23AP35, PRDM6, FAM180B, FAM163A, CHRNB1, CHRNA2, GLP1R, LOXL1, FBN1,
LPAR1, MAS1, PCSK5, GNG7, NPM1P17, SYT2, XDH, KCNJ5, KCNK10, MACC1, LRRC74B, ADAMTS1, LRFN1, CRIM1, RP11-574M7.1, SSX13P, FAM228B, BGN, CALHM5, FBXO15, TAC4, PDE10A, GOLGA2P11, GREM1, BEGAIN,
CTC-281F24.3, THAP12P9, PKMP5, DRC5, HCG4P11, ARSJ, OSM, CREB3L1, CTC-436P18.5, LHFPL5, THBS1, PRR16, RP11-700P18.1, MTAP, MC2R, NFAT5, FOXL2NB, TNFRSF13C, COL6A3, YJEFN3, POFUT3, ADAM9, KASH5, DCAKD, SUCLG2P4,
UGT1A7, TUBGCP4, TTC7B, YIPF5, TWSG1, CAV2, NEDD4, CYCSP10, TFAP4, LHFPL6, AC013429.5, TBC1D19, CDY4P, PHB1P12, FAM169BP, RP11-12A20.4, RP11-216M21.1, PRDM11, RP11-157L3.11, PPFIBP2, MS4A2, YAP1, FBXL2, ITGB1

Gene set: CDK15 IDG kinase ARCHS4 coexpression
